Organism: Caenorhabditis elegans
Source: WormEnrichr library Coexpression Predicted GO Biological Process 2018
Set type: genes predicted for the term from their co-expression with genes already linked to it

Genes (173):
unc-96, vha-5, jun-1, unc-82, snf-3, tnt-4, dyc-1, aat-5, unc-13, egl-15, unc-18, F10E7.9, rbf-1, egl-2, sad-1, pdfr-1, exc-5, abts-3, plc-1, gpa-17, dop-5, kgb-1, unc-41, unc-68, gbb-1,
frm-3, mrp-2, pgp-10, dhhc-2, pxl-1, avr-14, mrp-1, tbc-16, hda-4, fut-8, unc-104, atgp-1, marc-5, F41C3.8, ckr-2, unc-7, egl-8, pde-1, unc-44, pde-4, sol-1, gar-2, cccp-1, dgk-1, F54D1.6,
ace-2, olrn-1, unc-103, svh-5, lin-14, twk-8, unc-43, tat-2, lin-18, exc-7, lgc-39, fkh-9, mlk-1, acy-1, unc-49, gpcp-1, mef-2, deb-1, syx-2, nlg-1, lfe-2, cpna-5, tag-180, kcc-2, cka-2,
eps-8, sem-4, bug-1, sta-2, trk-1, klu-1, unc-64, unc-2, tni-4, mca-2, cfi-1, tom-1, egl-10, zfh-2, egl-44, tpa-1, ceh-18, ace-1, feh-1, pat-12, dlk-1, lin-59, kin-29, cca-1, unc-53,
uig-1, saeg-1, odr-3, dep-1, che-12, ncx-4, rpm-1, avr-15, kin-2, unc-79, ptl-1, unc-36, clip-1, vhp-1, lat-2, ist-1, ncr-1, snt-4, acy-3, ipp-5, gap-1, dop-2, nhl-1, plx-2, egl-19,
tax-6, sma-9, myo-1, unc-83, hlh-11, lin-2, slo-2, lgc-50, ccb-1, gid-2, snf-11, tmc-1, unc-10, hif-1, mdl-1, syd-1, kin-1, nep-2, nac-3, unc-73, camt-1, ptp-3, F21D12.3, unc-80, gpa-7,
unc-14, che-3, nca-2, gar-3, ras-1, nhr-3, mgl-2, aex-3, ccch-1, kin-36, unc-16, qui-1, C01C4.3, unc-9, slo-1, ZC190.4, F43B10.1, let-756, Y42A5A.1, soc-2, hlh-30, bar-1, jph-1

Gene set: negative regulation of response to stimulus (GO:0048585)
